Organism: Mus musculus
Source: miEAA, miRBase Seed family mature

microRNAs (1):
- mmu-miR-7094-3p

microRNA set: ACUCUGC
